# TG(24:1(15Z)/20:3(5Z,8Z,11Z)/22:2(13Z,16Z))

Organism: Homo sapiens
Source: Harmonizome dataset HMDB Metabolites of Enzymes
Set type: metabolite
Association: protein-metabolite associations by manual literature curation
Measurement: association by literature curation

Genes (34):
APOA1, APOA4, APOA5, APOB, APOC3, APOE, CD36, CEL, CES1, CETP, CPT1A, CPT1B, CPT2, DGAT1, DGAT2, LIPA, LIPC, LIPE, LIPF, LIPG, LPL, MGLL, MOGAT1, MOGAT2, MOGAT3,
MTTP, P4HB, PLB1, PNLIP, PNLIPRP1, PNLIPRP2, PNPLA3, PNPLA4, SLC27A1

Link: http://www.hmdb.ca/metabolites/HMDB52115
